microRNA set: RHOQ
Species: Homo sapiens
Database: miEAA, miRTarBase mature

microRNAs (25):
- hsa-miR-218-5p
- hsa-miR-4465
- hsa-miR-7157-5p
- hsa-miR-5697
- hsa-miR-329-3p
- hsa-miR-4310
- hsa-miR-362-3p
- hsa-miR-7158-5p
- hsa-miR-133b
- hsa-miR-21-5p
- hsa-miR-26a-5p
- hsa-miR-375-3p
- hsa-miR-6758-3p
- hsa-miR-603
- hsa-miR-6801-5p
- hsa-miR-26b-5p
- hsa-miR-1297
- hsa-miR-6500-3p
- hsa-miR-216b-3p
- hsa-miR-5587-5p
- hsa-miR-335-5p
- hsa-miR-8485
- hsa-miR-133a-3p
- hsa-miR-3941
- hsa-miR-5689
